Organism: Gallus gallus
Source: Gene Ontology annotations
Aspect: biological process
Evidence codes: IBA biological aspect of ancestor; IEA electronic annotation; ISS sequence or structural similarity

Genes annotated directly (3):
- C6orf106 (C6orf106 homolog): involved in, IBA; IEA
- GPATCH3 (G-patch domain containing 3): involved in, IEA; IBA
- IRF2 (interferon regulatory factor 2): involved in, ISS

Genes annotated directly: involved in, IEA (9):
CTPS1 CUL3 DHX58 KLHL22 MPHOSPH8 PPHLN1 RBX1 TRAF3IP1 UFD1

Further genes annotated to more specific terms (7):
- CACTIN (cactin, spliceosome C complex subunit)
- PTPRS (protein tyrosine phosphatase, receptor type S)
- PPM1B (protein phosphatase, Mg2+/Mn2+ dependent 1B)
- REL (REL proto-oncogene, NF-kB subunit)
- TRAIP (TRAF interacting protein)
- YY2 (YY2 transcription factor)
- MORC4 (MORC family CW-type zinc finger 4)

GO term: negative regulation of type I interferon production
Any process that stops, prevents, or reduces the frequency, rate, or extent of type I interferon production. Type I interferons include the interferon-alpha, beta, delta, episilon, zeta, kappa, tau, and omega gene families.
Identifier: GO:0032480
Synonyms: down regulation of type I interferon production; down-regulation of type I interferon production; downregulation of type I interferon production; negative regulation of type I IFN production
Parent terms: is a negative regulation of cytokine production; is a regulation of type I interferon production
Regulates: negatively regulates type I interferon production
Child terms with annotated genes: negative regulation of interferon-alpha production (1); negative regulation of interferon-beta production (7)
